Multiple Organ Failure
Homo sapiens, DisGeNET, all sources

UMLS: C0026766
Class: Pathologic Function

Score 0.3 or more (8):
- MMP9 (matrix metallopeptidase 9)
- TNF (tumor necrosis factor)
- ALOX5 (arachidonate 5-lipoxygenase)
- HMGB1 (high mobility group box 1)
- IL10 (interleukin 10)
- LBP (lipopolysaccharide binding protein)
- SST (somatostatin)
- XDH (xanthine dehydrogenase)

Score 0.1 to 0.3 (10):
SERPINE1 C5AR1 CPB2 ICAM1 IL1B PLAT MAPK1 PTAFR CCL2 CYSLTR1

Score below 0.1, mostly text-mined (7):
FAS, FASLG, CD14, F3, IL13, MIF, PROC
